Organism: Arabidopsis thaliana
Source: Gene Ontology annotations
Aspect: molecular function
Evidence codes: EXP inferred from experiment; IBA biological aspect of ancestor; IDA direct assay; IEA electronic annotation

Genes annotated directly (3):
- FPS1: enables, IDA PMID:23145086; IEA; IBA
- GGPS4 (geranylgeranyl pyrophosphate synthase 4): enables, EXP PMID:10759500; EXP PMID:23729351; IEA
- FPS2: enables, IDA PMID:23145086; IEA; IBA

Genes annotated directly: enables, IEA (10):
- AT2G18620 (Terpenoid synthases superfamily protein)
- AT3G14510 (Polyprenyl synthetase family protein)
- AT3G14530 (Terpenoid synthases superfamily protein)
- AT3G20160 (Terpenoid synthases superfamily protein)
- AT3G29430 (Terpenoid synthases superfamily protein)
- AT3G32040 (Terpenoid synthases superfamily protein)
- GGPS1 (geranylgeranyl pyrophosphate synthase 1)
- GGPS2 (geranylgeranyl pyrophosphate synthase 2)
- GGPS3 (geranylgeranyl pyrophosphate synthase 3)
- GGPS6 (geranylgeranyl pyrophosphate synthase 6)

GO term: (2E,6E)-farnesyl diphosphate synthase activity
Catalysis of the reaction: (2E)-geranyl diphosphate + isopentenyl diphosphate = (2E,6E)-farnesyl diphosphate + diphosphate.
Identifier: GO:0004337
Synonyms: farnesyl diphosphate synthase activity; farnesyl pyrophosphate synthetase activity; farnesyl-diphosphate synthase activity; geranyltranstransferase activity
Parent terms: is a prenyl diphosphate synthase activity
